Organism: Homo sapiens
Source: Harmonizome dataset GO Biological Process Annotations 2015
Set type: biological process

Genes (123):
ACBD5, AKR1C3, ALB, AOC1, ASNS, ATF4, ATG12, ATG14, ATG2A, ATG2B, ATG4A, ATG4B, ATG4C, ATG4D, ATG5, ATG7, BCL2, BECN1, BGLAP, BHLHA15, BMPR2, CADPS2, CARTPT, CDKN2B, CLN3,
COL1A1, COMT, CPEB4, CTSV, DAP, DNAJC15, DSC2, EIF2AK3, EIF2AK4, ELAPOR1, FADS1, FBXO22, FNIP1, FOXA3, FOXO1, GABARAPL2, GAS2L1, GAS6, GCK, GLUL, HDAC6, HFE, HIGD1A, HMOX1, HSPA5,
ICAM1, IFI16, IL15, ILRUN, INHBB, ITGB1, JUN, KLF10, LCN2, LEP, MAP1LC3A, MAP1LC3B, MAP1LC3B2, MAP1LC3C, MAX, MDM2, MTOR, MYBBP1A, MYH13, MYOD1, NBR1, NUAK1, NUAK2, OPTN, PCSK9,
PDK2, PDK4, PICK1, PIK3C3, PIK3R4, PMAIP1, PPARG, PRKAA1, PRKAA2, RALB, RNASE4, RPTOR, RRAGA, RRAGB, RRAGC, RRAGD, RRP8, SFRP1, SIRT1, SIRT2, SLC2A1, SLC39A4, SLC39A5, SPHK1, SQSTM1,
SREBF1, TBL2, TCF7L2, TNC, TNRC6A, TP53, TXN2, UCN2, UCN3, UCP2, ULK1, UPP1, USP33, WDFY3, WDR45, WDR45B, WIPI1, WIPI2, WNT2B, WNT4, WNT9B, WRN, XBP1

Set: cellular response to nutrient levels
Any process that results in a change in state or activity of a cell (in terms of movement, secretion, enzyme production, gene expression, etc.) as a result of a stimulus reflecting the presence, absence, or concentration of nutrients. (Gene Ontology, GO_0031669)
Link: http://amigo.geneontology.org/amigo/term/GO:0031669
